ZNF354A (zinc finger protein 354A)
Homo sapiens, ChEA3 tissue library, urinary

Content: genes co-expressed with the factor in samples of this tissue

Co-expressed genes (300):
ZNF232, TAF7, RPP38, PAIP1, SLC36A4, DNAAF2, DIMT1, NEK3, ABITRAM, MTNAP1, EIF3M, LIG4, ZNF770, RBM22, ZBED8L, RAMAC, NUFIP1, MRPS31, RSL24D1, CAAP1, RSL1D1, PUS3, SMIM15, OLA1, CBX3,
POLR1F, UBTD2, ATF1, TBC1D3G, ZNF582, RPL5, AASDHPPT, ANKRD49, SMARCE1, NIFK, MRPL32, BOD1, HMGB1, DPH3, EIF3E, PRKRA, MTCO3P9, RPL17, TRGJ1, TRGJ2, NSA2, ZNF473, RP11-474L23.3, ZSCAN26, NCBP2,
BRD7, ZNF22, HIKESHI, DARS1, RP11-421N8.1, YAE1, CCNJ, PAK1IP1, EEF1E1, PSMD7, YIPF5, TDG, SET, SMIM30, COIL, MIS12, NEDD1, XRCC4, ERCC8, TRMT6, TMEM167A, NAP1L1, TMEM31, CEP57, CNOT7,
TTC1, ZKSCAN2, IFT52, SDAD1, TSEN15, PCNP, MED4, COMMD2, AC074141.1, CNIH1, SSB, ZCCHC10, MRPL50, SEPTIN7, CNOT8, AGPAT5, RP11-483E23.10, UBE2V1, AC112497.1, NUDT15, AKIRIN1, MPHOSPH6, NOL11, RNF145, DHX29,
CCDC178, ACP1, PGBD1, RTRAF, ZNF182, SRP72, RP11-423H2.1, USPL1, EIF2S2, RP13-213K19.1, TXNDC12, NGDN, FAF2, BTF3, PALB2, RPL6, H2AZ2, API5, DBF4, RP11-158I9.1, C18ORF21, SRP9, TBC1D3H, ZNF322, SINHCAF,
TAF11, JADE3, RFXAP, MACIR, TCEA1, CADM1, ZFP1, RAD21, PSMA4, UQCC6, THAP1, RIOK2, MSANTD4, XRN2, METAP2, SMNDC1, SMIM10L1, MTERF3, MAK16, CCDC59, ZSCAN32, OCIAD1, MED7, RP11-571F15.3, HNRNPC,
PRPF40A, NDUFAF4, PWP1, TFAM, USP10, PPP4R2, ABHD13, C14orf119, CCDC112, RP11-61K20.1, BRMS1L, CCT6A, PJA1, LCMT1, BLOC1S5, NUS1, DNAJC25, PHAX, BCCIP, TIMCC, FAM217B, LEO1, NUDT10, PFDN4, NUDT11,
RP11-275O18.1, THYN1, UBLCP1, C6orf118, TCAF1, ZNF138, BUD13, STAM, NIPSNAP2, CYCS, SUMO2, PINX1, CTD-2345H1.1, CWC27, CTBP2, ZIK1, NTAQ1, RPS3A, PPIL1, HSDL1, EFNB3, SNRPB2, SLU7, RHEB, PSMA1,
EIF3H, BEX2, UBE2D1, MRPS9, SRSF3, MBLAC2, COPS8, CTC-359D24.3, ALG2, PSMC6, NAA35, PPIL4, RPF2, RPL23AP7, CDC123, AGGF1, MRPL47, DESI2, NFYB, HDAC2, PPP2R3C, SNX6, CSNK2A1, ZNF354C, ZNF214,
EID1, KIAA1586, ARL5B, GPN3, XRCC5, MKKS, ZCRB1, STMN1, ZNF830, RASA4DP, ARMC1, GOLGA8O, DNAJC25-GNG10, CCDC43, ASNSD1, TIMM23, ING3, MSANTD3-TMEFF1, RPL7, PDCL3, RAD17, B4GALT6, HMGN1, GDAP1, RAB11FIP2,
MGME1, PSMC1, COMMD10, MRPL13, HSBP1, NIPA2, ZNF663P, FAM86C1P, RIOK1, NARS2, SRSF12, HNRNPR, CYP2R1, NACA, VTA1, MORF4L2, USP27X, RPS7, LAMP5, ADPRM, DCLRE1A, CRISPLD1, KLK8, CDC26, OSTC,
PSMA2, SUPT3H, ASF1A, MORF4L1, MAP9, POLR3F, PPP6C, ATXN7L3B, COPB1, CEP20, RFK, ZNF286A, UBE2E3, APEX1, SPIN2B, ZNF416, SKP1, WBP11, PPP1R14C, NUDT21, CFAP53, EIF5, DUS4L, SUMO1, HAUS1
